Organism: Homo sapiens
Source: Harmonizome dataset GeneSigDB Published Gene Signatures
Set type: PubMedID
Association: gene-PubMedID associations by PubMedID of publication reporting gene signature
Measurement: association by data aggregation

Genes (34):
HCN2 FBN1 NES GFRA2 NINJ1 SNAP25 VAMP1 TNC FABP7 OPRL1 PSEN2 TMEM62 CMTM3 UGT8 CACNA1A GFAP SYNGR1 SCN1A GUCY1B1 ANKRD40 BCAN PATJ FABP3 ELAVL2 VAMP2
SIRPA SYNGR2 SLC25A14 SNAP91 SCN8A CHL1 SYT1 CACNA1G CHI3L1

Gene set: 12446012-Table3
Study: PMID:12446012
Link: http://genesigdb.org/genesigdb/signaturedetail.jsp?signatureId=12446012-Table3
